Regulator: mmu-miR-325-3p
Species: Mus musculus
Database: RegNetwork

Targets (766):
1600012H06Rik, 1700003F12Rik, 5430401F13Rik, 9030619P08Rik, Abca5, Abcb9, Abcc5, Abhd8, Abtb1, Acap2, Ace2, Actr10, Ada, Adam23, Adarb1, Adcy4, Adcy6, Adcyap1r1, Adgrv1, Adissp, Adra2b, Afap1, Agbl5, Agps, Ahsa2,
AI464131, AI593442, AI837181, AK129341, Ak2, Akt1, Alg5, Aloxe3, Amd2, Amelx, Amot, Ampd3, Anapc5, Angptl3, Ank, Ankhd1, Ankrd22, Ankrd50, Anp32a, Ap2b1, Ap3b2, Aplp2, Apoa4, Arap3, Arfgef1,
Arfgef2, Arhgap1, Arhgef17, Arhgef9, Arl6, Arl8b, Armcx1, Armcx2, Armcx3, Armcx6, Arpc5l, Arpp21, Art3, Aspg, Asph, Asprv1, Atg101, Atp11b, Atp11c, Atp5f1b, Atp6v1g2, Azin1, B4galt5, Bag1, Baz2b,
Bbc3, Bex3, Blvrb, Bnip2, Bpifb4, Brinp3, C1qb, Cabs1, Cabyr, Cacna1f, Cacnb4, Cacybp, Cadps, Calm1, Calu, Camta1, Capg, Card6, Cask, Caskin1, Casz1, Cbx3, Ccdc117, Ccdc34, Ccl12,
Ccndbp1, Ccng1, Cd151, Cdc27, Cdc42bpb, Cdkn1a, Cdsn, Cecr2, Celf2, Cenpb, Cenpu, Cep350, Cep83, Cercam, Cgnl1, Chchd3, Chd9, Chi3l1, Chmp5, Chn2, Chst10, Cited2, Clasp2, Clca2, Clcf1,
Cldn1, Cldn2, Cldn3, Clec4f, Clip3, Clspn, Clvs2, Cma1, Cnot7, Cnppd1, Cntn1, Col11a1, Col12a1, Cops8, Cox7a1, Cpne6, Cpt1b, Crat, Crb2, Creb3l3, Crip2, Cryba2, Crybb3, Csgalnact2, Csk,
Csn1s1, Csn2, Ctbp2, Ctsh, Ctxn2, Cxcl13, Cxcr3, Cyb561, Cystm1, D430041D05Rik, Dab1, Dab2, Dars1, Dclk1, Dclk3, Dcun1d1, Ddx31, Defa20, Defa21, Defa22, Defb2, Defb36, Defb48, Defb50, Dele1,
Dennd2b, Dgat1, Dhx15, Dll4, Dmd, Doc2a, Dr1, Dsg4, Dtna, Dusp2, Dyrk2, Ecel1, Edar, Eeig2, Efemp1, Efl1, Efna4, Ehbp1, Ehmt2, Eif4a2, Eif4g2, Elapor1, Elavl1, Elavl2, Elmo2,
Elovl3, Emc4, Eme1, Emilin2, Emx2, Enc1, Endod1, Entrep3, Eomes, Epb41, Epb41l4b, Epop, Esm1, Esx1, Etnk1, Etv6, Eva1a, Eya2, F12, F2, Fabp3, Fabp9, Fam25a, Fam3b, Fate1,
Fbn2, Fbxl13, Fbxl20, Fbxo11, Fbxo2, Fbxo9, Fbxw11, Fcer1a, Fdps, Fga, Fgfr1, Fjx1, Fkbp3, Fmod, Fmr1, Fos, Foxf2, Foxk2, Foxn4, Frmd4b, Frmd6, Fut8, Fut9, Gabarap, Gabbr1,
Gabpb1, Gabra1, Gabra6, Gabrg2, Galnt10, Galt, Gapdh, Garem1, Gcn1, Gdap1, Get3, Ggps1, Ggt1, Gja1, Gjb5, Gkap1, Gkn1, Gli3, Glra2, Gm10128, Gm11992, Gm527, Gmnc, Gnao1, Gnas,
Gng4, Golim4, Golt1b, Gpd2, Gpm6b, Gpr137, Gpr155, Gprasp1, Gria4, Grm7, Gsg1l, Gsk3a, Gsk3b, Gtf2a2, Gtf2h4, Gucd1, H1f8, H2az1, Haao, Hadhb, Hand2, Hcar2, Hcn1, Hdgfl3, Hecw1,
Hepacam, Herpud1, Hexa, Hif1a, Hipk1, Hipk3, Hmgxb4, Hnrnpa1, Hnrnpa2b1, Hnrnpl, Hnrnpr, Hoxc4, Hoxd13, Hyou1, Icam5, Ifitm3, Ift122, Ift43, Igf1, Igf2r, Igflr1, Igsf11, Il1rap, Il24, Impact,
Impdh2, Inava, Insig2, Insrr, Ipo5, Itsn1, Ivns1abp, Josd2, Jtb, Jun, Kcmf1, Kcnip1, Kdm7a, Khdrbs1, Kif20b, Klhdc10, Klhl13, Klk11, Kprp, Krt10, Krt19, Krt25, Krt27, Krt71, Krt76,
Krt79, Krt84, Krtap6-1, Kxd1, Ky, Lamb2, Lamp2, Lancl1, Laptm4a, Lbp, Lck, Lcn3, Ldah, Lgals1, Lhfpl1, Lig1, Limd2, Lingo1, Lipa, Lmcd1, Lmtk2, Loricrin, Lpo, Lrrc56, Luzp1,
Lypd3, Macrod2, Mafk, Maml1, Map2, Map3k4, Mapt, Mast4, Mastl, Matr3, Mbnl1, Mbtps1, Mcl1, Mcpt1, Mcpt2, Mdga1, Mecp2, Mef2c, Memo1, Mepe, Mettl9, Mfap4, Mgat4d, Mindy2, Miox,
Mkrn2, Mllt3, Mlxipl, Mobp, Morf4l1, Mrps16, Mtrex, Mup1, Mup11, Mup2, Mup20, Mup3, Mup4, Mup5, Mycbpap, Myh10, Myl1, Myoz1, Mzf1, Naa15, Nacad, Nadk, Nap1l1, Nav1, Naxe,
Nedd8, Nefm, Negr1, Nfatc2, Nfia, Nfib, Nfic, Nfil3, Niban2, Nicn1, Nkap, Nkx2-3, Nmnat2, Nova1, Npm1, Npw, Nr1h4, Nr3c2, Nrep, Nrf1, Nrxn3, Ntf3, Nucb2, Nup153, Oaz2,
Oc90, Ola1, Olfm5, Oosp2, Oprk1, Osgin2, Otub1, Pacs1, Pacsin2, Pak1, Pals2, Pamr1, Papola, Pappa, Papss1, Pard3, Pax3, Pax8, Pcca, Pced1a, Pcmtd2, Pcsk2, Pcx, Pdcd10, Pdgfra,
Pdik1l, Pdilt, Pds5b, Pdx1, Penk, Phb1, Phb2, Phf14, Phf6, Phka1, Phlpp2, Phyhip, Pias2, Pik3r1, Pkm, Plau, Plekhh1, Plekhm3, Plod3, Plppr4, Pnisr, Pnkd, Poldip2, Poli, Polr2c,
Polr3d, Postn, Ppargc1a, Ppip5k1, Ppm1a, Ppm1d, Ppm1f, Ppp1r21, Ppp1r3b, Ppp2r2d, Ppp3r1, Ppp4r2, Pprc1, Prb1b, Prelid1, Prickle1, Prkab1, Prm1, Prmt2, Prmt8, Prps2, Prr16, Prrt4, Prrx1, Prss22,
Prss46, Psen2, Psma7, Psmc4, Psmd8, Pspc1, Ptbp2, Ptbp3, Pten, Ptk7, Pxmp2, Qars1, Rab40b, Rab6b, Rabep2, Radil, Rai1, Ralgapa1, Rasgef1a, Rassf7, Rbl2, Rbm27, Rbm42, Rbmx, Rbpms,
Rdh5, Rell2, Reps1, Rer1, Rev1, Rffl, Rhbdf1, Rhog, Rin1, Ripk4, Rlf, Rlim, Rmnd5a, Rnase2a, Rnf111, Rnf146, Rnf150, Rnf25, Rnmt, Rpgrip1l, Rps17, Rps27l, Rps3, Rrad, Rragc,
Rrp8, Rspo3, Rtkn2, Rtn1, Rtn4, Rtp4, Rwdd4a, S100a10, S100a4, S100a6, Samd9l, Samm50, Satb2, Sbds, Scara5, Scarb2, Scgb1c1, Scin, Scn1a, Scn3b, Scnn1a, Scpep1, Sct, Sec23a, Sec24a,
Sec24d, Senp3, Septin2, Septin6, Serpina3n, Sestd1, Sfn, Sgms1, Sh2d1a, Siah2, Skp1, Slain1, Slain2, Slc10a3, Slc12a2, Slc12a4, Slc13a4, Slc1a1, Slc1a2, Slc1a3, Slc22a17, Slc22a8, Slc24a2, Slc25a53, Slc36a1,
Slc38a2, Slc39a11, Slc39a8, Smg1, Smg8, Snai1, Snn, Sox3, Sp3, Sp8, Spag11a, Spag6, Spata9, Spcs2, Spink6, Spink8, Spint2, Spmip6, Sptb, Sra1, Srf, Srl, Srsf1, Ssc4d, Sstr3,
St8sia2, Stab2, Stag3, Stfa2l1, Stfa3, Stk16, Stra13, Stradb, Stx8, Sugt1, Sulf2, Supt5, Suz12, Syn2, Syncrip, Synj2, Syt16, Sytl1, Taco1, Tapt1, Tbc1d8, Tbca, Tbx19, Tcea1, Tdrd3,
Tefm, Tfap2b, Tg, Thap11, Thbs1, Thsd7b, Tial1, Tigd2, Tmem115, Tmem201, Tmem52b, Tmem81, Tmpo, Tmt1b, Tnp1, Top1, Tppp3, Tprn, Trak1, Trappc3, Trib2, Tril, Trim44, Trim54, Tsc22d1,
Tsc22d3, Tspan3, Ttc3, Ttyh1, Tubb5, Tusc2, Ubap2l, Ube2d3, Ube2e2, Ubn1, Ubqln3, Ubqlnl, Ubtd1, Ubxn7, Uck1, Ucp1, Ufc1, Unc119, Unc93b1, Upf2, Uqcrc2, Usp1, Usp10, Usp14, Usp33,
Usp47, Usp48, Utp3, Vapb, Vat1, Vcf1, Vezf1, Virma, Vma12, Vps36, Vps37d, Vstm2b, Washc3, Wdpcp, Wdr47, Wdr81, Whrn, Wnt6, Xiap, Xkr6, Xpo7, Xrcc4, Xrn1, Xrn2, Yeats4,
Yipf7, Ythdf2, Ythdf3, Zbtb47, Zfp326, Zfp335, Zfp341, Zfp36l1, Zfp423, Zfp574, Zfp652, Zfp654, Zfp768, Zfp866, Zfyve27, Zmynd12
